# T98G

Organism: Homo sapiens
Source: Enrichr library DepMap CRISPR GeneDependency CellLines 2023
Set type: genes whose CRISPR knockout reduces the fitness of a cancer cell line
Resource: https://depmap.org/

Genes (243):
ADRM1 ADSS2 AGAP9 AKR1B15 AMY2A AQP7 ARF1 ARF6 ARHGAP11A ARHGEF5 ARL4D ARPC2 ASCC3 ASNS ATG9A ATP13A1 ATP23 ATXN10 BAP1 BLTP2 BRD1 C19orf25 C1QTNF4 C3orf38 CACNB3
CBFB CCNB1IP1 CDC25B CDIN1 CEP55 CEPT1 CERS2 CITED4 CLCC1 CNOT11 CNOT9 CPAMD8 CSH2 CTAGE9 CTDNEP1 CXADR CYFIP1 CYP4F2 DICER1 DOCK5 DPPA3 EAF1 EEF1A1 EEFSEC EFNA3
EFR3A EIF1AY EIF2AK4 EIF3K EIF5B ELMO2 ENO1 FAF2 FAM50A FASN FBXO42 FCGR1A FERMT2 FGFR1 FOSL1 FOXF1 GCN1 GGNBP2 GJA3 GLRX5 GLUL GOLGA6L6 GOLGA8R GOT2 GTSE1
H1-2 H2AC25 H2AC8 H3-4 H3C11 HAPLN2 HNRNPA1L2 HSBP1 HSF1 IDH3A INPP5K INTS4 IPPK ITGAV ITGB5 KEAP1 KIF15 KLF16 KRAS KRT33A KRT8 KRTAP10-1 KRTAP4-3 KRTAP5-1 KRTAP9-3
LAGE3 LCE1F LCE2C LLPH LRRC37B LSM12 LSM14A MARCHF5 MARK2 METTL15 MT1G MT2A MZT2A NAA38 NCKAP1 NCKAP5L NDE1 NDUFB1 NFRKB NPB NPM1 NUDT16L1 NUP35 NUP58 NXT1
ODR4 OR1E2 OR2V1 OR4C46 OR4N2 OR8A1 PARL PC PDCD6IP PDCL3 PDGFRB PI4KB PIK3CA PIK3R4 PNISR PNKP POC1A POT1 PPIAL4G PRDX2 PRRC2A PSTK PTK2 PTTG1 PXN
RAB10 RAB11A RAB18 RAB7A RANBP1 RB1CC1 RBSN RELA RGPD4 RHBDF1 RHOA RILP RPL13A RPL15 RPL21 RPL23A RPL35A RPL36A RPL6 RPL7L1 RPP25L RPS10 RPS2 RPSA RRN3
RSPH9 RSRC2 RUNX2 SCG5 SEPHS2 SEPSECS SHLD2 SLC25A38 SLC33A1 SLC38A2 SMG1 SMIM3 SNAP29 SNRNP48 SNRPD3 SOCS3 SOWAHC SOX9 SPAG5 SPRR1B SPTSSA SSBP3 SUMO2 SVBP TACC3
TAF1D TBL1XR1 TBX3 TEAD1 THOC6 TIPARP TLN1 TOR2A TRAPPC13 TRAPPC2L TRIO TRIP13 TSC1 TSC2 TSC22D2 TSPYL5 UBA5 UBC UBE2H UBE2V1 UFC1 UFL1 UFM1 USE1 VCF2
VCL VEZF1 VPS16 VPS29 VPS39 VPS4A WAC WDR26 WDR36 WDR70 WWTR1 XAGE3 YAP1 YWHAZ ZDHHC11 ZFP36L1 ZNF730 ZNFX1
